Organism: Homo sapiens
Source: miEAA, miRTarBase mature

microRNAs (8):
- hsa-miR-1260b
- hsa-miR-149-5p
- hsa-miR-186-5p
- hsa-miR-193b-3p
- hsa-miR-542-5p
- hsa-miR-615-3p
- hsa-miR-769-5p
- hsa-miR-877-3p

microRNA set: WDR62
